# ZFP62 (ZFP62 zinc finger protein)

Organism: Homo sapiens
Source: ChEA3, GTEx co-expression library
Content: the 300 genes whose expression follows the factor's most closely across GTEx samples

Co-expressed genes (300):
MSANTD2, TRMT13, DCAF17, TARDBP, HP1BP3, RBM39, PRP4K, OFD1, ZNF514, SLTM, WDR27, TIA1, CDK13, KMT5B, TTC14, USP40, ZBED5, CHTOP, RBM5, WDR59, SRSF1, MTERF4, SRSF6, ING5, RBMX,
U2SURP, ZNF558, METTL3, ZC3H11A, ICE2, PAN2, ZNF320, PUM2, PNN, ZNF577, ZNF594, RBM19, UBTF, CREBZF, ZNF518A, TMEM147-AS1, LUC7L2, OGT, CLK2, WDR6, TTC17, HEMK1, NSUN5P1, AHSA2P, YTHDC1,
PRPF3, WDR11, SMIM12, PNISR, FUBP1, DMTF1, RPS27A, MLH3, ACIN1, CCNL2, EIF3L, CHD6, TIAL1, DDX17, SMARCAD1, AP1M1, NPHP3, SREK1, PRPF39, ZNF737, ZNF300, RPL22, HNRNPA3, RPL5, PATZ1,
GATAD1, CEP95, HNRNPH3, PAXBP1, ZNF606, RPS24, CARF, RNPC3, ITFG2, RPL24, DIDO1, NEAT1, RPS3A, TRMT10B, ZNF140, HOOK3, TBL1XR1, ANKHD1, MIR4453HG, ZNF662, CPSF6, ZNF862, PI4KB, ZBTB26, SPICE1,
DDX31, CCAR1, RPL17, UNK, CLK1, KHDC4, RPS27, TRA2A, MED23, AFAP1L2, RPL7, NUMA1, ARID1B, LRIG3, PCED1A, COQ10B, RAD52, TAS2R5, ZRANB2, N4BP2L2, SRRM2, RPL10A, RPL34, STX16, ZNF605,
HNRNPH1, POLI, GOLGA8A, CEP44, CPSF7, CCDC14, SMARCC2, ZNF90, SH2B1, LRIG2, RECQL5, ANKRD49, THUMPD3-AS1, D2HGDH, MPHOSPH8, TMED4, EPM2AIP1, RPL26, RBM26, RBM25, SRSF5, FNBP4, MUC15, RPS25, ZNF678,
CEP290, RPL6, POLDIP3, GABPB2, RSRP1, BCLAF1, ZZZ3, ADNP, E2F5, ZFP14, MON2, POGZ, CCNT2, RPL32P3, RPS6, ANAPC4, SNHG19, KLF3-AS1, TMEM50B, ZNF202, GOLGA8B, CRYGN, RPL27A, ZNF83, DDX39B,
ZMAT1, HEMK2, DM1-AS, PLA2R1, SF3B1, FAM111A, ZNF780B, PAX8, ZNF638, HNRNPA1, QTRT1, ZNF767P, COQ4, TG, SPINT1-AS1, CTPS2, RPL11, LRRC14, ZBTB1, IYD, DROSHA, DPH7, NFRKB, LUC7L, PRTG,
ZNF133, NOL8, RPL14, KRIT1, DDX56, SRRM1, ITPR3, ZNF397, RGL3, ZNF785, TAF1, CROT, THOC1, NCBP3, TRIM68, ZNF182, SENP6, PLXNB1, QSER1, ZNF471, CDK10, RPL31, SNX1, PPIL2, WDR33,
ZNF12, PLXNB2, METTL17, ZNF311, CDK5RAP3, RPL15, AKAP9, KAT2A, CTNND1, TIGD1, SETD4, ZNF226, GGA2, SLC26A4, SLC25A21-AS1, RPL21, TSHR, SLC26A7, HMGN1, CBFA2T2, PRSS16, COL23A1, RAD51-AS1, TRIM52, SRSF7,
USP21, ZBED2, ITSN2, VPS52, ZMYM1, HNRNPDL, TMEM161B, ARID1A, PABPC1L, ZNF280D, RPL8, RPL35A, AFF1, WDR86, SETD2, TMEM267, ZNF33B, SDHAP1, ZNF354B, ZNF782, FLNB, HNRNPD, ENOSF1, KLHL14, RPS4X,
BCS1L, ZNF207, ZNF260, EP400, POLR2H, CGGBP1, RPL18, GPBP1L1, RBM6, UBXN4, MAP3K4, NCOR1, ZNF776, ENTREP1, EEF1G, ANKRD17, INO80D, PSMA3-AS1, CDH1, ZNF512, NKTR, LINC01571, MRI1, ZNF804B, FOXE1
